Phenotype: Johnston's organ
Species: Drosophila melanogaster
Database: FlyBase phenotype annotations (phenotypic class, or the anatomical structure affected)

Genes whose perturbation gives this phenotype (3):
- ck (crinkled): ck<07130> PMID:15886106; ck<13> PMID:15886106
- Kap3 (Kinesin associated protein 3): Kap3<V6> PMID:14521834
- Klp64D (Kinesin-like protein at 64D): Klp64D<k5> PMID:14521834
